Set: TG(22:0/18:3(9Z,12Z,15Z)/20:2n6)
Species: Homo sapiens
Database: Harmonizome dataset HMDB Metabolites of Enzymes
Link: http://www.hmdb.ca/metabolites/HMDB46843
Set type: metabolite
Association: protein-metabolite associations by manual literature curation
Measurement: association by literature curation

Genes (34):
APOA1 APOA4 APOA5 APOB APOC3 APOE CD36 CEL CES1 CETP CPT1A CPT1B CPT2 DGAT1 DGAT2 LIPA LIPC LIPE LIPF LIPG LPL MGLL MOGAT1 MOGAT2 MOGAT3
MTTP P4HB PLB1 PNLIP PNLIPRP1 PNLIPRP2 PNPLA3 PNPLA4 SLC27A1
